microRNA set: GO0006397 mrna processing
Species: Rattus norvegicus
Database: miEAA, miRWalk GO mature

microRNAs (2):
- rno-miR-183-5p
- rno-miR-450a-5p
